positive regulation of kidney development
Homo sapiens, Gene Ontology annotations

Any process that increases the rate, frequency or extent of kidney development. Kidney development is the process whose specific outcome is the progression of the kidney over time, from its formation to the mature structure. The kidney is an organ that filters the blood and excretes the end products of body metabolism in the form of urine.

Identifier: GO:0090184
Parent terms: is a positive regulation of developmental process; is a positive regulation of multicellular organismal process; is a regulation of kidney development
Regulates: positively regulates kidney development
Child terms with annotated genes: renal vesicle induction (2); positive regulation of metanephros development (3); positive regulation of metanephric cap mesenchymal cell proliferation (1); positive regulation of glomerulus development (5)
Aspect: biological process
Evidence codes: IEA electronic annotation; ISS sequence or structural similarity

Genes annotated directly (3):
- FOXD1 (forkhead box D1): involved in, ISS; IEA
- SOX9 (SRY-box transcription factor 9): involved in, ISS; IEA
- SOX8 (SRY-box transcription factor 8): involved in, ISS; IEA

Further genes annotated to more specific terms (6):
AGTR2, MYC, NOG, PAX2, PPP3CA, RET
